Organism: Caenorhabditis elegans
Source: Gene Ontology annotations
Aspect: biological process
Evidence codes: IMP mutant phenotype

Genes annotated directly (1):
- sem-4 (Spalt-like protein sem-4): involved in, IMP PMID:12835398; IMP PMID:8756352

Further genes annotated to more specific terms (7):
bet-1, hlh-14, hlh-2, pag-3, pig-1, sptf-3, unc-4

GO term: neuroblast differentiation
The process in which a relatively unspecialized cell acquires specialized features of a neuroblast. There are at least four stages through which the pluripotent cells of epiblast or blastula become neuroblasts.
Identifier: GO:0014016
Parent terms: is a cell differentiation; part of generation of neurons
Child terms with annotated genes: neuroblast fate commitment (5); neuroblast development (2)
